Organism: Mus musculus
Source: CellMarker 2.0
Tissue: Liver
Condition: Colorectal Cancer

Marker genes (1):
- Zbtb46 (zinc finger and BTB domain containing 46): experiment (PMID 35385733)

Cell type: Dendritic cell, Liver, Colorectal Cancer
Cell Ontology: CL:0000451
Papers: Metabolism drives macrophage heterogeneity in the tumor microenvironment. Cell reports 2022 (PMID 35385733)
